Gene list: GOBP_RESPONSE_TO_POTASSIUM_ION
Species: Homo sapiens
Database: MSigDB 2026.2.Hs, GO biological process
Description: response to potassium ion
Exact source: GO:0035864

Members (18):
GNRH1, ADAMTS13, STK39, DLG2, SLC34A1, NEK7, CRHBP, SLC12A2, CYP11B2, KCNC1, KCNJ10, CACNA1H, DLG4, NPTX1, SOD1, KMT2A, SLC26A5, CYP11B1
